# plant epidermis morphogenesis

Organism: Arabidopsis thaliana
Source: Gene Ontology annotations
Aspect: biological process
Evidence codes: IMP mutant phenotype

The process in which the anatomical structures of the plant epidermis are generated and organized.

Genes annotated directly (2):
- EPF2 (Putative membrane lipoprotein): acts upstream of or within, IMP PMID:19435754
- PEL3 (HXXXD-type acyl-transferase family protein): acts upstream of or within, IMP PMID:19828672

Further genes annotated to more specific terms (99):
- GL3 (basic helix-loop-helix (bHLH) DNA-binding superfamily protein)
- RPS13A (ribosomal protein S13A)
- AT3G13898 (EPIDERMAL PATTERNING FACTOR-like protein)
- IQD19 (IQ-domain 19)
- STOMAGEN (stomagen)
- DIS2 (Arp2/3 complex, 34 kD subunit p34-Arc)
- PFT1 (phytochrome and flowering time regulatory protein (PFT1))
- ABIL1 (ABI-1-like 1)
- HDG2 (homeodomain GLABROUS 2)
- BRK1 (BRICK1)
- CRK
- ARP2 (actin related protein 2)
- YDA (Protein kinase superfamily protein)
- HDG12 (homeodomain GLABROUS 12)
- HDG11 (homeodomain GLABROUS 11)
- MUTE (basic helix-loop-helix (bHLH) DNA-binding superfamily protein)
- BLI (BLISTER)
- MYB23 (myb domain protein 23)
- AT2G46600 (Calcium-binding EF-hand family protein)
- SGA2 (ASF1 like histone chaperone)
- ZFP6 (zinc finger protein 6)
- AT5G10310 (EPIDERMAL PATTERNING FACTOR-like protein)
- MYB5 (myb domain protein 5)
- CHAL (allergen-like protein)
- ERH3 (P-loop containing nucleoside triphosphate hydrolases superfamily protein)
- CER10 (3-oxo-5-alpha-steroid 4-dehydrogenase family protein)
- BIN4 (double-stranded DNA binding protein)
- CYCT1;4 (Cyclin family protein)
- MYB88 (myb domain protein 88)
- AT2G46810 (basic helix-loop-helix (bHLH) DNA-binding superfamily protein)
- CDKB1;1 (cyclin-dependent kinase B1;1)
- ZWI (kinesin-like calmodulin-binding protein (ZWICHEL))
- AGY1 (Albino or Glassy Yellow 1)
- ERL2 (ERECTA-like 2)
- AT1G19835 (filament-like protein (DUF869))
- CLL2 (EPIDERMAL PATTERNING FACTOR-like protein)
- ER
- AN (NAD(P)-binding Rossmann-fold superfamily protein)
- AT1G71866 (EPIDERMAL PATTERNING FACTOR-like protein)
- ZFP5 (zinc finger protein 5)
- SPI (BEACH-DOMAIN HOMOLOG A1)
- GAUT10 (galacturonosyltransferase 10)
- DL1 (dynamin-like protein)
- E2F1 (E2F transcription factor 1)
- XIK (myosin family protein with Dil)
- MYB106 (myb domain protein 106)
- AT5G65530 (Protein kinase superfamily protein)
- ZFP8 (zinc finger protein 8)
- AT3G61950 (basic helix-loop-helix (bHLH) DNA-binding superfamily protein)
- PIR121 (transcription activator)
- GRL (transcription activator)
- AT5G45190 (Cyclin family protein)
- AT4G01460 (basic helix-loop-helix (bHLH) DNA-binding superfamily protein)
- BLT (branchless trichome)
- ASF1B (anti- silencing function 1b)
- TUBG1 (gamma-tubulin)
- GIS2 (C2H2 and C2HC zinc fingers superfamily protein)
- AT5G65590 (Dof-type zinc finger DNA-binding family protein)
- AT4G37810 (EPIDERMAL PATTERNING FACTOR-like protein)
- MYB80 (myb domain protein 103)
- SDD1 (Subtilase family protein)
- AT1G27695 (glycine-rich protein)
- CKX6 (cytokinin oxidase/dehydrogenase 6)
- STI (AAA-type ATPase family protein)
- ABIL3 (ABL interactor-like protein 3)
- CLL1 (allergen-like protein)
- SPCH (basic helix-loop-helix (bHLH) DNA-binding superfamily protein)
- MYA2 (myosin 2)
- MYA1 (myosin 1)
- GAUT11 (galacturonosyltransferase 11)
- CML42 (calmodulin like 42)
- ELC (Ubiquitin-conjugating enzyme/RWD-like protein)
- UVI4 (uv-b-insensitive 4)
- ATB' GAMMA (Protein phosphatase 2A regulatory B subunit family protein)
- FZR2 (FIZZY-related 2)
- AT1G68360 (C2H2 and C2HC zinc fingers superfamily protein)
- MYB100 (myb domain protein 100)
- CPC (Homeodomain-like superfamily protein)
- FMA (basic helix-loop-helix (bHLH) DNA-binding superfamily protein)
- MYB22 (myb domain protein 22)
- RBR1 (retinoblastoma-related 1)
- KINESIN-13A (P-loop containing nucleoside triphosphate hydrolases superfamily protein)
- SKD1 (AAA-type ATPase family protein)
- ENO1 (enolase 1)
- SVB (plant/protein (Protein of unknown function, DUF538))
- KAK (HECT ubiquitin protein ligase family protein KAK)
- DIS1 (Actin-like ATPase superfamily protein)
- TMM (Leucine-rich repeat (LRR) family protein)
- SFR6 (sensitive to freezing 6)
- WVD2 (TPX2 (targeting protein for Xklp2) protein family)
- CPR5 (CPR5 protein)
- GTL1 (GT-2-like 1)
- AT1G80133 (EPIDERMAL PATTERNING FACTOR-like protein)
- GIS (C2H2 and C2HC zinc fingers superfamily protein)
- GCP2 (gamma-tubulin complex protein 2)
- TRY (Homeodomain-like superfamily protein)
- FLP (Duplicated homeodomain-like superfamily protein)
- ERL1 (ERECTA-like 1)
- SCAR2 (SCAR homolog 2)

Identifier: GO:0090626
Parent terms: is a anatomical structure morphogenesis; part of plant epidermis development
Child terms with annotated genes: trichome morphogenesis (67); stomatal complex morphogenesis (36)
